Organism: Homo sapiens
Source: LncTarD

Positively regulated targets (1):
- NCAPG2 (non-SMC condensin II complex subunit G2): Non-small cell lung cancer, ceRNA(miR-188-3p), cell migration(-);cell invasion(-); PMID 33344773

Regulator (lncRNA or gene): FGF12-AS2 (FGF12 antisense RNA 2)
